C-C motif chemokine 17 (CCL17)
Therapeutic Target Database, clinical trial target

Gene: CCL17
Synonyms: CC chemokine TARC; Small-inducible cytokine A17; Thymus and activation-regulated chemokine
Function: Chemokine, which displays chemotactic activity for T lymphocytes, preferentially Th2 cells, but not monocytes or granulocytes. Therefore plays an important role in a wide range of inflammatory and immunological processes (PubMed:8702936, PubMed:9169480). Acts by binding to CCR4 at T-cell surface (PubMed:9169480, PubMed:10540332). Mediates GM-CSF/CSF2-driven pain and inflammation (PubMed:27525438). In the brain, required to maintain the typical, highly branched morphology of hippocampal microglia under homeostatic conditions. May be important for the appropriate adaptation of microglial morphology and synaptic plasticity to acute lipopolysaccharide (LPS)-induced neuroinflammation (By similarity). Plays a role in wound healing, mainly by inducing fibroblast migration into the wound (By similarity). {ECO:0000250|UniProtKB:Q9WUZ6, ECO:0000269|PubMed:10540332, ECO:0000269|PubMed:27525438, ECO:0000269|PubMed:8702936, ECO:0000269|PubMed:9169480}.

Drugs by highest clinical status
Phase 2: GSK3858279
